Organism: Homo sapiens
Source: Enrichr library Rummagene transcription factors
Set type: gene sets mined from supplementary tables of open-access papers
Resource: https://rummagene.com/

Genes (55):
ACADVL BCAS2 BCL11A BRD4 C1QA CAPN3 CCDC83 CD96 CRIPT DHRS11 DNAH1 EMD ENDOD1 ENTHD1 FMC1 FMC1-LUC7L2 H1-10 ICAM2 IDE KIF20A KMO LAT2 LPCAT4 LRRN1 MAFF
MAP3K14 MARCHF8 MCOLN2 METTL26 MRPL39 NCF4 NPFFR2 OR6C76 PCBP1 PGA3 PGA4 PGA5 PLOD1 PNMA1 PRKAG3 SHMT2 SLC41A1 SLX1A SLX1B TCP1 TMED9 TMEM254 TMEM59 TTC8 UBL4A
VN1R17P VN1R5 ZMIZ2 ZNF219 ZNF827

Gene set: PMC10245467-mmc3.pdf-216-MTERF3 MTERF3
Study: PMC10245467
